Organism: Homo sapiens
Source: Harmonizome dataset GO Molecular Function Annotations
Set type: molecular function
Association: gene-molecular function associations from curated gene annotations
Measurement: association by literature curation

Genes (48):
- PHYH (phytanoyl-CoA 2-hydroxylase)
- ALKBH8 (alkB homolog 8, tRNA methyltransferase)
- PLOD2 (procollagen-lysine,2-oxoglutarate 5-dioxygenase 2)
- ALKBH3 (alkB homolog 3, alpha-ketoglutarate dependent dioxygenase)
- PLOD3 (procollagen-lysine,2-oxoglutarate 5-dioxygenase 3)
- OGFOD1 (2-oxoglutarate and iron dependent oxygenase domain containing 1)
- P3H2 (prolyl 3-hydroxylase 2)
- KDM2B (lysine demethylase 2B)
- BBOX1 (gamma-butyrobetaine hydroxylase 1)
- OGFOD3 (2-oxoglutarate and iron dependent oxygenase domain containing 3)
- ALKBH6 (alkB homolog 6, nucleotide demethylase)
- JMJD6 (jumonji domain containing 6, arginine demethylase and lysine hydroxylase)
- P4HTM (prolyl 4-hydroxylase, transmembrane)
- PHF8 (PHD finger protein 8)
- OGFOD2 (2-oxoglutarate and iron dependent oxygenase domain containing 2)
- RIOX1 (ribosomal oxygenase 1)
- KDM5C (lysine demethylase 5C)
- ASPH (aspartate beta-hydroxylase)
- P3H1 (prolyl 3-hydroxylase 1)
- EGLN3 (egl-9 family hypoxia inducible factor 3)
- P4HA2 (prolyl 4-hydroxylase subunit alpha 2)
- TET3 (tet methylcytosine dioxygenase 3)
- KDM5B (lysine demethylase 5B)
- KDM8 (lysine demethylase 8 (putative))
- HIF1AN (hypoxia inducible factor 1 subunit alpha inhibitor)
- PLOD1 (procollagen-lysine,2-oxoglutarate 5-dioxygenase 1)
- ALKBH4 (alkB homolog 4, lysine demethylase)
- KDM5D (lysine demethylase 5D)
- P4HA3 (prolyl 4-hydroxylase subunit alpha 3)
- TET1 (tet methylcytosine dioxygenase 1)
- TMLHE (trimethyllysine hydroxylase, epsilon)
- EGLN1 (egl-9 family hypoxia inducible factor 1)
- ALKBH5 (alkB homolog 5, RNA demethylase)
- KDM5A (lysine demethylase 5A)
- EGLN2 (egl-9 family hypoxia inducible factor 2)
- KDM7A (lysine demethylase 7A)
- P4HB (prolyl 4-hydroxylase subunit beta)
- P3H3 (prolyl 3-hydroxylase 3)
- ALKBH2 (alkB homolog 2, alpha-ketoglutarate dependent dioxygenase)
- ALKBH1 (alkB homolog 1, histone H2A dioxygenase)
- FTO (FTO alpha-ketoglutarate dependent dioxygenase)
- PDILT (protein disulfide isomerase like, testis expressed)
- TYW5 (tRNA-yW synthesizing protein 5)
- KDM4A (lysine demethylase 4A)
- P4HA1 (prolyl 4-hydroxylase subunit alpha 1)
- PDIA2 (protein disulfide isomerase family A member 2)
- TET2 (tet methylcytosine dioxygenase 2)
- KDM2A (lysine demethylase 2A)

Gene list: oxidoreductase activity, acting on paired donors, with incorporation or reduction of molecular oxygen, 2-oxoglutarate as one donor, and incorporation of one atom each of oxygen into both donors
Catalysis of the reaction: A + 2-oxoglutarate + O2 = B + succinate + CO2. This is an oxidation-reduction (redox) reaction in which hydrogen or electrons are transferred from 2-oxoglutarate and one other donor, and one atom of oxygen is incorporated into each donor. (Gene Ontology, GO_0016706)
Link: http://amigo.geneontology.org/amigo/term/GO:0016706
